Organism: Homo sapiens
Source: Enrichr library ARCHS4 TFs Coexp
Set type: genes whose expression correlates most with the named gene across public RNA-seq samples
Resource: http://amp.pharm.mssm.edu/archs4

Genes (299):
UBQLN3, LAMC1, ATXN3L, CLPB, LRTM3, ACTL7A, GARIN6, GREM1, RP11-1023L17.2, RNASEH1P2, H1-7, TRAM2, MROH7, FBLN2, C11orf42, PRM1, TMEM191C, ZNF513, PPP1R2C, DNAJB8, ADGRA2, GARIN4, RAB11FIP5, RP11-360D2.1, TMEM191B,
KIRREL1, TNP2, SMKR1, RP11-294C11.11, RESP18, TMCO5A, PDGFRB, MXRA5, GARIN2, C22orf46P, DUSP21, SPATA31E1, SLIT3, MROH5, SPACA4, DRICH1, CDH11, VN1R32P, NUMBL, OXCT2, COL16A1, RP11-98J23.1, ZSWIM9, EVC, OR2H1,
LELP1, RP11-244K5.6, MEPE, RP11-527L4.9, CIMAP1D, SPZ1, CCDC188, PRM3, SH3PXD2A, SORBS3, PCSK4, CRISP2, FAM238B, CYP11B1, SPATC1, TNP1, RNF133, OXCT2P1, TMEM191A, RP11-24M17.5, RHOBTB3, TSSK1B, GOLGA8T, GARIN5B, TTLL8,
NLGN2, SYDE1, SEPTIN4, SPATA31F2P, SUMO1P1, TBC1D28, CST13P, GOLGA6D, MMP2, COL5A2, RP11-403F21.4, RAD21L1, TWIST1, UBE2U, RP11-483E23.2, GOLGA8F, CALU, SPATA32, RP11-578F21.4, RP13-254B10.1, TBC1D3P1, MKX, ZNF579, MS4A14, SPATA31C1,
CCDC63, FNDC8, RP11-104H15.12, TRIM17, ERICH2, KIF2B, CLK2P1, CFAP144P1, CBY2, HLA-V, ACTL7B, H1-9P, RP11-486O13.5, ACKR5, THBS2, SOX30, SPANXN5, ELOA2, C16orf82, GTF2IP12, NSUN4, C21orf140, BPIFA3, ZBTB47, EFCAB8,
GIGYF2, RP11-160C18.2, CARM1, CTB-134H23.2, CAVIN1, RP11-266L9.3, IQCJ-SCHIP1, RP11-1379J22.7, OR5E1P, C20orf173, EVX2, NEUROG1, SLFNL1, GOLGA6L17P, TBATA, AXDND1, GOLGA8K, GOLGA8G, ACTRT2, SPATA31C2, ADAM6, SPPL2C, CCDC54, GOLGA6L5P, SPATA31D5P,
FRMD6, TPD52L3, COL6A1, ZDHHC19, MRC2, CCDC185, COL12A1, RP11-404K5.2, GARIN1B, GOLGA2P6, MXRA8, CTAGE1, TNFRSF11B, GAS1, AP2A1, C10orf120, KDELR1, RP11-613H2.1, HOMER2P2, OR7E101P, TSSK6, ANKRD53, TMCO5B, AL121578.7, CALR3,
AFAP1, SMCP, SERPINE2, UBQLNL, TXNDC2, CCDC196, NGF, OR11K1P, FSCB, ACKR4, SPANXN1, SPATA31D1, VASN, RNF151, RECK, RP11-848G14.5, ZFC3H1, PTK7, SPATA31D4, GOLGA6L7, ADAM33, LOXL1, AC130709.1, HEG1, TRIM42,
SPATA31D3, CAPZA3, SPEM1, PGK2, C2orf78, PRR30, LAYN, TEX55, RP11-798K23.3, U51561.1, GOLGA6L2, TBC1D29P, GTSF1L, COL6A2, FKBP9, GARIN3, CEMIP, TEX44, RP11-178L8.4, PSG5, WNT5A, PRRX1, FSTL1, GOLGA6L10, GATD1,
STPG3, SPATA3, HSPA1L, SPEM2, THBS1, FBN1, GOLGA8O, RP11-402G3.5, OSR2, RP11-100G15.12, RP11-91K8.4, RP5-860F19.8, RP11-727F15.14, TCP11, ACSBG2, TP53TG5, RP11-114H24.2, RP11-566K19.5, AC004987.9, UBL4B, HOMER2P1, SPANXN2, LMNTD2, PRM2, TEX38,
TMEM119, ANKRD30BP3, GARIN1A, FAM187B, CDK11A, TSSK2, CTD-2008P7.6, RP11-457D20.2, POU2AF1, CTA-246H3.8, CPAP, ODF1, SPATA31F1, FAM153A, C16orf78, HAPLN1, SPATA31A1, DDR2, P4HA2, EVX1, TBC1D3G, IQCF4P, CH507-42P11.2, TBC1D3B, SLC6A10P,
MEX3B, SRRM5, CD248, GTF2IP20, GOLGA6L6, COL1A1, SSC5D, TSKS, GOLGA6L22, TPPP2, AHRR, AKAP4, RP11-526D8.7, C10orf62, CABS1, TIMP2, C20orf141, RNF148, C3orf22, GOLGA6C, GOLGA6L3P, GOLGA6B, PCOLCE, RP11-384K6.6

Gene list: SHOX2 human tf ARCHS4 coexpression
